Organism: Homo sapiens
Source: Enrichr library Rummagene signatures
Set type: gene sets mined from supplementary tables of open-access papers
Resource: https://rummagene.com/

Labelled up (42):
ARHGAP42 C1QTNF1 DAAM1 DTNA FAM89A FIG4 GCNT1 ID4 IFI35 IGFBP3 JADE1 KCNB1 KIF13A LAMB1 LHFPL6 LMCD1 LRRC8A MATN2 MICAL1 MMD MMP19 MRAS MX1 MX2 NAA20
NDP NID2 PNP PPP1R14A PTGER2 RAB18 RAP1B RAP1BL SFMBT2 SGTB SLC44A2 SUCO TCEAL3 TCEAL5 TRPV2 YBX3 ZDHHC14

Gene list: PMC7299312-pgen.1008601.s013.xlsx-NUP UP All treatments-Unnamed 10
Study: PMC7299312
